# heart development

Organism: Bos taurus
Source: Gene Ontology annotations
Aspect: biological process
Evidence codes: IBA biological aspect of ancestor; IEA electronic annotation; ISS sequence or structural similarity

The process whose specific outcome is the progression of the heart over time, from its formation to the mature structure. The heart is a hollow, muscular organ, which, by contracting rhythmically, keeps up the circulation of the blood.

Genes annotated directly (5):
- ACVR1 (activin A receptor type 1): involved in, IBA; ISS
- ECE2 (endothelin converting enzyme 2): involved in, IEA; ISS
- GJA1 (gap junction protein alpha 1): involved in, IEA; ISS; IBA
- MYL2 (myosin light chain 2): involved in, IEA; ISS; IBA
- SMG9 (SMG9 nonsense mediated mRNA decay factor): involved in, IEA; ISS

Genes annotated directly: involved in, IEA (35):
STRA6, KCNQ1, SALL1, SH3PXD2B, NOTCH1, PKD2, DAW1, HTR2B, CITED2, POPDC1, FLRT3, FOXL1, CDKN1A, MEF2A, ATF2, WNK1, GATA5, NIPBL, CRIPTO, POU4F2, RIPPLY3, HSPB7, WT1, NKX3-1, GATA4,
POU4F1, PRICKLE1, EDNRA, FOXC2, TRAF3IP2, APELA, MYOCD, DZIP1, PKD1, FOXF1

Genes annotated directly: involved in, IBA (26):
- ACVRL1 (activin A receptor like type 1)
- ASB2 (ankyrin repeat and SOCS box containing 2)
- BMP5 (bone morphogenetic protein 5)
- BMP7 (bone morphogenetic protein 7)
- CACYBP (calcyclin binding protein)
- CCM2 (CCM2 scaffold protein)
- FN1 (fibronectin 1)
- GJA5 (gap junction protein alpha 5)
- HAND1 (heart and neural crest derivatives expressed 1)
- HAND2 (heart and neural crest derivatives expressed 2)
- HOPX (HOP homeobox)
- KDM6B (lysine demethylase 6B)
- LDB3 (LIM domain binding 3)
- MEF2B (myocyte enhancer factor 2B)
- NEK8 (NIMA related kinase 8)
- PDLIM1 (PDZ and LIM domain 1)
- PDLIM2 (PDZ and LIM domain 2)
- PDLIM3 (PDZ and LIM domain 3)
- PDLIM4 (PDZ and LIM domain 4)
- PDLIM7 (PDZ and LIM domain 7)
- POPDC3 (popeye domain cAMP effector 3)
- SMYD2 (SET and MYND domain containing 2)
- SMYD4 (SET and MYND domain containing 4)
- SOX9 (SRY-box transcription factor 9)
- ZFPM1 (zinc finger protein, FOG family member 1)
- ZFPM2 (zinc finger protein, FOG family member 2)

Genes annotated directly: involved in, IBA; IEA (4):
- TGFB1 (transforming growth factor beta 1)
- TAB2 (TGF-beta activated kinase 1 (MAP3K7) binding protein 2)
- ADAP2 (ArfGAP with dual PH domains 2)
- SOX17 (SRY-box transcription factor 17)

Genes annotated directly: involved in, ISS (5):
CXADR, MICAL2, NRP2, OSR1, TEK

Genes annotated directly: involved in, ISS; IBA (4):
- MEF2C (myocyte enhancer factor 2C)
- TGFB2 (transforming growth factor beta 2)
- TGFBR1 (transforming growth factor beta receptor 1)
- ZDHHC16 (zinc finger DHHC-type palmitoyltransferase 16)

Further genes annotated to more specific terms (109):
- MEGF8 (multiple EGF like domains 8)
- CCM2L (CCM2 like scaffold protein)
- JAG1 (jagged canonical Notch ligand 1)
- EMP2 (epithelial membrane protein 2)
- HES1 (hes family bHLH transcription factor 1)
- CER1 (cerberus 1, DAN family BMP antagonist)
- SMO (smoothened, frizzled class receptor)
- SIK1 (salt inducible kinase 1)
- CHRD (chordin)
- CSRP3 (cysteine and glycine rich protein 3)
- PLXNA4 (plexin A4)
- CHD7 (chromodomain helicase DNA binding protein 7)
- ANKRD1 (ankyrin repeat domain 1)
- MESP1 (mesoderm posterior bHLH transcription factor 1)
- FLRT2 (fibronectin leucine rich transmembrane protein 2)
- SMAD7 (SMAD family member 7)
- MEF2D (myocyte enhancer factor 2D)
- CCDC40 (coiled-coil domain 40 molecular ruler complex subunit)
- TIE1 (tyrosine kinase with immunoglobulin like and EGF like domains 1)
- HAS2 (hyaluronan synthase 2)
- MYLK2 (myosin light chain kinase 2)
- DNAAF1 (dynein axonemal assembly factor 1)
- EMILIN1 (elastin microfibril interfacer 1)
- APLN (apelin)
- TNNI3 (troponin I3, cardiac type)
- ALPK2 (alpha kinase 2)
- LOC539323 (protocadherin-23)
- ID2 (inhibitor of DNA binding 2)
- SLIT3 (slit guidance ligand 3)
- RB1 (RB transcriptional corepressor 1)
- MYL7 (myosin light chain 7)
- IRX3 (iroquois homeobox 3)
- SGCG (sarcoglycan gamma)
- BMP4 (bone morphogenetic protein 4)
- A0A3Q1ME67
- SMAD2 (SMAD family member 2)
- EFNA1 (ephrin A1)
- TMEM65 (transmembrane protein 65)
- TGFBR3 (transforming growth factor beta receptor 3)
- MESP2 (mesoderm posterior bHLH transcription factor 2)
- RYR1 (ryanodine receptor 1)
- ADPRHL1 (ADP-ribosylhydrolase like 1)
- DVL1 (dishevelled segment polarity protein 1)
- ELN (elastin)
- NOG (noggin)
- SHOX2 (SHOX homeobox 2)
- PROX1 (prospero homeobox 1)
- SPRED1 (sprouty related EVH1 domain containing 1)
- VANGL2 (VANGL planar cell polarity protein 2)
- ACTN2 (actinin alpha 2)
- DIPK2A (divergent protein kinase domain 2A)
- CBY1 (chibby 1, beta catenin antagonist)
- FKBP1A (FKBP prolyl isomerase 1A)
- RBM20 (RNA binding motif protein 20)
- LRRC10 (leucine rich repeat containing 10)
- KDR (kinase insert domain receptor)
- ROBO2 (roundabout guidance receptor 2)
- RYR2 (ryanodine receptor 2)
- TBX2 (T-box transcription factor 2)
- FAT4 (FAT atypical cadherin 4)
- WNT5A (Wnt family member 5A)
- MYH11 (myosin heavy chain 11)
- DSP (desmoplakin)
- MED1 (mediator complex subunit 1)
- CPE (carboxypeptidase E)
- GATA3 (GATA binding protein 3)
- DVL2 (dishevelled segment polarity protein 2)
- PDGFRB (platelet derived growth factor receptor beta)
- RHOA (ras homolog family member A)
- ADAMTS19 (ADAM metallopeptidase with thrombospondin type 1 motif 19)
- SEMA3C (semaphorin 3C)
- DCHS1 (dachsous cadherin-related 1)
- NDRG4 (NDRG family member 4)
- IHH (Indian hedgehog signaling molecule)
- NPY1R (neuropeptide Y receptor Y1)
- SRF (serum response factor)
- ENG (endoglin)
- NKX2-6 (NK2 homeobox 6)
- TCAP (titin-cap)
- LRP2 (LDL receptor related protein 2)
- PLXND1 (plexin D1)
- NOTCH2 (notch receptor 2)
- TBX20 (T-box transcription factor 20)
- HEYL (hes related family bHLH transcription factor with YRPW motif like)
- A0A3Q1NI96
- MYH7 (myosin heavy chain 7)
- ILK (integrin linked kinase)
- NEBL (nebulette)
- EDN1 (endothelin 1)
- SGCD (sarcoglycan delta)
- BMP10 (bone morphogenetic protein 10)
- ANK2 (ankyrin 2)
- ADGRG6 (adhesion G protein-coupled receptor G6)
- DLL1 (delta like canonical Notch ligand 1)
- ADAMTS5 (ADAM metallopeptidase with thrombospondin type 1 motif 5)
- GREM1 (gremlin 1, DAN family BMP antagonist)
- MAML1 (mastermind like transcriptional coactivator 1)
- BMPR2 (bone morphogenetic protein receptor type 2)
- FOXH1 (forkhead box H1)
- MTOR (mechanistic target of rapamycin kinase)
- NPHP3 (nephrocystin 3)
- TWIST1 (twist family bHLH transcription factor 1)
- TNFRSF1A (TNF receptor superfamily member 1A)
- GATA6 (GATA binding protein 6)
- S1PR1 (sphingosine-1-phosphate receptor 1)
- SNAI1 (snail family transcriptional repressor 1)
- SCX (scleraxis bHLH transcription factor)
- NOTCH3 (notch receptor 3)
- ALPK3 (alpha kinase 3)

Identifier: GO:0007507
Parent terms: is a animal organ development; part of circulatory system development
Child terms with annotated genes: heart morphogenesis (98); endocardium development (3); heart valve development (31); endocardial cushion development (18); cardiac chamber development (54); adult heart development (6); embryonic heart tube development (29); cardiocyte differentiation (40); atrioventricular canal development (5); cardiac muscle tissue development (57); pericardium development (6); heart growth (7); cell migration involved in heart development (8); coronary vasculature development (9); determination of heart left/right asymmetry (21); cardiac jelly development (1)
